Organism: Homo sapiens
Source: miEAA, NPInter mature

microRNAs (10):
- hsa-miR-135b-5p
- hsa-miR-140-3p
- hsa-miR-185-3p
- hsa-miR-196b-3p
- hsa-miR-296-3p
- hsa-miR-423-5p
- hsa-miR-4306
- hsa-miR-4644
- hsa-miR-488-3p
- hsa-miR-670-5p

microRNA set: SMIM7
